Pathway: Glycine N-Methyltransferase Deficiency
Species: Rattus norvegicus
Database: SMPDB, Enrichment Map gene sets
Identifier: SMP0000222
Note: members projected from human orthologs

Genes (12):
Srm, Mat2a, Mthfr, Msrb2, Amd1, Msrb3, Chdh, Cbs, Shmt1, Dnmt1, Cth, Bhmt
